# cellular response to stress

Organism: Sus scrofa
Source: Gene Ontology annotations
Aspect: biological process
Further genes annotated only to more specific terms: 1007
Evidence codes: IEA electronic annotation

Any process that results in a change in state or activity of a cell (in terms of movement, secretion, enzyme production, gene expression, etc.) as a result of a stimulus indicating the organism is under stress. The stress is usually, but not necessarily, exogenous (e.g. temperature, humidity, ionizing radiation).

Genes annotated directly: involved in, IEA (15):
ATM, KAT5, METTL1, ULK1, MAP2K4, TRIM32, CHEK2, BID, STUB1, PRKAA1, BAX, DELE1, OMA1, SQSTM1, PARK7

Identifier: GO:0033554
Parent terms: is a response to stress; is a cellular response to stimulus
Child terms with annotated genes: DNA damage response (556); cellular response to starvation (110); regulation of mRNA stability involved in response to stress (1); stress-activated protein kinase signaling cascade (11); neuron projection regeneration (5); cellular response to heat (26); response to endoplasmic reticulum stress (160); cellular response to topologically incorrect protein (63); DNA protection (4); regulation of translation in response to stress (11); cellular response to caloric restriction (1); cellular response to chemical stress (135); cellular response to cold (7); cellular detoxification of nitrogen compound (2); cellular response to hypoxia (45); cellular response to fluid shear stress (6); cellular response to sterol depletion (6); cellular senescence (20); cellular stress response to acid chemical (1); response to mitochondrial depolarisation (5); integrated stress response signaling (13); GDF15-GFRAL signaling pathway (1); stress-induced mitochondrial fusion (2)
